microRNA set: regulation of cholesterol metabolic process (GO:0090181)
Species: Mus musculus
Database: miEAA, GO Annotations indirect mature

microRNAs (36):
- mmu-let-7b-5p
- mmu-miR-124-3p
- mmu-miR-126a-5p
- mmu-miR-142a-5p
- mmu-miR-145a-5p
- mmu-miR-185-5p
- mmu-miR-190a-5p
- mmu-miR-1941-5p
- mmu-miR-1943-5p
- mmu-miR-1971
- mmu-miR-1981-5p
- mmu-miR-19a-3p
- mmu-miR-19b-3p
- mmu-miR-223-3p
- mmu-miR-24-3p
- mmu-miR-301b-3p
- mmu-miR-3086-5p
- mmu-miR-3090-3p
- mmu-miR-33-5p
- mmu-miR-340-5p
- mmu-miR-344b-3p
- mmu-miR-344d-3p
- mmu-miR-344e-3p
- mmu-miR-345-3p
- mmu-miR-3473a
- mmu-miR-362-5p
- mmu-miR-3970
- mmu-miR-410-3p
- mmu-miR-465a-5p
- mmu-miR-465b-5p
- mmu-miR-465c-5p
- mmu-miR-509-3p
- mmu-miR-5119
- mmu-miR-712-5p
- mmu-miR-741-3p
- mmu-miR-882
